# nail-patella syndrome

Organism: Rattus norvegicus
Source: Rat Genome Database disease ontology annotations
Evidence codes: ISO sequence orthology; ISS sequence or structural similarity

A syndrome characterized by nail dysplasia and absent or hypoplastic patellae that has material basis in heterozygous mutation in the LMX1B gene on chromosome 9q33.3.

Genes annotated directly (2):
- Ldb1 (LIM domain binding 1): ISS from MouseDO
- Lmx1b (LIM homeobox transcription factor 1 beta): ISO from OMIM; ISO from ClinVar PMID:10571942; ISO PMID:15498463; 3 more

Identifier: DOID:9467
Synonyms: Fong disease; hereditary onychoostedysplasia; Hereditary Onycho-Osteodysplasia; Hereditary Osteo-Onychodysplasia; iliac horn syndrome; NPS
Parent terms: is a autosomal dominant disease; is a syndrome; is a arthropathy; is a nail disease; is a Multiple Abnormalities
Child terms with annotated genes: Salcedo Syndrome (1)
